Organism: Danio rerio
Source: Gene Ontology annotations
Aspect: biological process
Evidence codes: IBA biological aspect of ancestor; IEA electronic annotation; ISS sequence or structural similarity

Genes annotated directly (4):
- dcun1d2a: involved in, IEA
- dcun1d2b: involved in, IEA
- dcun1d4: involved in, ISS; IBA
- dcun1d5: involved in, IBA

GO term: positive regulation of protein neddylation
Any process that activates or increases the frequency, rate or extent of protein neddylation.
Identifier: GO:2000436
Synonyms: positive regulation of RUB1-protein conjugation
Parent terms: is a positive regulation of protein modification by small protein conjugation or removal; is a regulation of protein neddylation
Regulates: positively regulates protein neddylation
